# excitatory extracellular ligand-gated monoatomic ion channel activity

Organism: Canis lupus familiaris
Source: Gene Ontology annotations
Aspect: molecular function
Evidence codes: IBA biological aspect of ancestor; ISS sequence or structural similarity

Enables the transmembrane transfer of an ion by a channel that opens when a specific extracellular ligand has been bound by the channel complex or one of its constituent parts, where channel opening contributes to an increase in membrane potential.

Genes annotated directly (1):
- TRPV1 (transient receptor potential cation channel subfamily V member 1): enables, ISS

Genes annotated directly: enables, IBA (5):
- GLRA1 (glycine receptor alpha 1)
- GLRA2 (glycine receptor alpha 2)
- GLRA3 (glycine receptor alpha 3)
- GLRA4 (glycine receptor alpha 4)
- GLRB (glycine receptor beta)

Further genes annotated to more specific terms (24):
- CHRNA6 (cholinergic receptor nicotinic alpha 6 subunit)
- GRIK2 (glutamate ionotropic receptor kainate type subunit 2)
- CHRNA9 (cholinergic receptor nicotinic alpha 9 subunit)
- P2RX1 (purinergic receptor P2X 1)
- CHRNA2 (cholinergic receptor nicotinic alpha 2 subunit)
- CHRNE (cholinergic receptor nicotinic epsilon subunit)
- P2RX4 (purinergic receptor P2X 4)
- P2RX3 (purinergic receptor P2X 3)
- P2RX6 (purinergic receptor P2X 6)
- P2RX7 (purinergic receptor P2X 7)
- CHRNA4 (cholinergic receptor nicotinic alpha 4 subunit)
- P2RX5 (purinergic receptor P2X 5)
- CHRNG (cholinergic receptor nicotinic gamma subunit)
- CHRNB1 (cholinergic receptor nicotinic beta 1 subunit)
- CHRNA3 (cholinergic receptor nicotinic alpha 3 subunit)
- CHRNB3 (cholinergic receptor nicotinic beta 3 subunit)
- CHRNA1 (cholinergic receptor nicotinic alpha 1 subunit)
- CHRND (cholinergic receptor nicotinic delta subunit)
- CHRNA5 (cholinergic receptor nicotinic alpha 5 subunit)
- P2RX2 (purinergic receptor P2X 2)
- CHRNB4 (cholinergic receptor nicotinic beta 4 subunit)
- CHRNA7 (cholinergic receptor nicotinic alpha 7 subunit)
- CHRNB2 (cholinergic receptor nicotinic beta 2 subunit)
- CHRNA10 (cholinergic receptor nicotinic alpha 10 subunit)

Identifier: GO:0005231
Parent terms: is a extracellular ligand-gated monoatomic ion channel activity
Child terms with annotated genes: extracellularly ATP-gated monoatomic cation channel activity (7); extracellularly glutamate-gated ion channel activity (1); extracellularly glycine-gated ion channel activity (5); acetylcholine-gated monoatomic cation-selective channel activity (16)
